double-stranded DNA 5'-3' DNA exonuclease activity
Schizosaccharomyces pombe, Gene Ontology annotations

Catalysis of the sequential cleavage of mononucleotides from a free 5' terminus of a double-stranded DNA molecule.

Identifier: GO:0051908
Synonyms: double-stranded DNA 5'-3' exodeoxyribonuclease activity
Parent terms: is a double-stranded DNA exodeoxyribonuclease activity; is a 5'-3' DNA exonuclease activity
Aspect: molecular function
Evidence codes: IDA direct assay

Genes annotated directly (2):
- exo1 (exonuclease I Exo1): enables, IDA (happens during meiotic G2 phase) PMID:1737756; IDA PMID:7855597
- rad2 (FEN-1 endonuclease Rad2): enables, IDA PMID:9685478
